Porencephalic Cyst
Homo sapiens, Harmonizome dataset DisGeNET Gene-Disease Associations

Link: https://www.disgenet.org/browser/0/1/0/C4082172
Set type: disease
Association: gene-disease associations curated from genetic association studies
Measurement: genetic association by data aggregation from genome-wide association and other genetic association studies

Genes (28):
- ADAR (adenosine deaminase RNA specific)
- ANO10 (anoctamin 10)
- ARHGAP31 (Rho GTPase activating protein 31)
- COL4A1 (collagen type IV alpha 1 chain)
- COL4A2 (collagen type IV alpha 2 chain)
- DLL4 (delta like canonical Notch ligand 4)
- DOCK6 (dedicator of cytokinesis 6)
- EOGT (EGF domain specific O-linked N-acetylglucosamine transferase)
- FGFR1 (fibroblast growth factor receptor 1)
- GPX4 (glutathione peroxidase 4)
- HRAS (HRas proto-oncogene, GTPase)
- IFIH1 (interferon induced with helicase C domain 1)
- KIF1A (kinesin family member 1A)
- KRAS (KRas proto-oncogene, GTPase)
- LAMB1 (laminin subunit beta 1)
- NOTCH1 (notch receptor 1)
- NRAS (NRAS proto-oncogene, GTPase)
- OFD1 (OFD1 centriole and centriolar satellite protein)
- PLOD1 (procollagen-lysine,2-oxoglutarate 5-dioxygenase 1)
- RBPJ (recombination signal binding protein for immunoglobulin kappa J region)
- RNASEH2A (ribonuclease H2 subunit A)
- RNASEH2B (ribonuclease H2 subunit B)
- RNASEH2C (ribonuclease H2 subunit C)
- SAMHD1 (SAM and HD domain containing deoxynucleoside triphosphate triphosphohydrolase 1)
- SNRPB (small nuclear ribonucleoprotein polypeptides B and B1)
- TCTN3 (tectonic family member 3)
- TREX1 (three prime repair exonuclease 1)
- ZNHIT3 (zinc finger HIT-type containing 3)
